Set: STAT family protein binding
Species: Homo sapiens
Database: Harmonizome dataset GO Molecular Function Annotations 2023
Link: http://amigo.geneontology.org/amigo/term/GO:0097677
Set type: molecular function
Association: gene-molecular function associations from curated gene annotations
Measurement: association by literature curation

Genes (10):
- PPARG (peroxisome proliferator activated receptor gamma)
- PARP9 (poly(ADP-ribose) polymerase family member 9)
- DTX3L (deltex E3 ubiquitin ligase 3L)
- FAM220BP (family with sequence similarity 220 member B, pseudogene)
- SPI1 (Spi-1 proto-oncogene)
- PTPRT (protein tyrosine phosphatase receptor type T)
- EP300 (EP300 lysine acetyltransferase)
- FAM220A (family with sequence similarity 220 member A)
- CEBPA (CCAAT enhancer binding protein alpha)
- H2BC9 (H2B clustered histone 9)
